# positive regulation of peptidyl-tyrosine phosphorylation (GO:0050731)

Organism: Mus musculus
Source: miEAA, GO Annotations indirect mature

microRNAs (184):
mmu-let-7e-5p, mmu-let-7i-5p, mmu-miR-106a-5p, mmu-miR-1187, mmu-miR-1192, mmu-miR-1195, mmu-miR-1198-5p, mmu-miR-122-5p, mmu-miR-124-3p, mmu-miR-124-5p, mmu-miR-125b-5p, mmu-miR-126a-3p, mmu-miR-129-1-3p, mmu-miR-129-2-3p, mmu-miR-129-5p, mmu-miR-130b-3p, mmu-miR-132-3p, mmu-miR-133a-3p, mmu-miR-138-5p, mmu-miR-141-3p, mmu-miR-142a-3p, mmu-miR-146a-5p, mmu-miR-148a-3p, mmu-miR-148b-3p, mmu-miR-149-5p,
mmu-miR-150-5p, mmu-miR-152-3p, mmu-miR-155-5p, mmu-miR-15a-5p, mmu-miR-16-5p, mmu-miR-17-3p, mmu-miR-17-5p, mmu-miR-181a-5p, mmu-miR-181b-5p, mmu-miR-182-5p, mmu-miR-185-5p, mmu-miR-188-5p, mmu-miR-1894-5p, mmu-miR-1896, mmu-miR-18a-5p, mmu-miR-190a-5p, mmu-miR-1928, mmu-miR-194-5p, mmu-miR-1943-5p, mmu-miR-1960, mmu-miR-199a-5p, mmu-miR-19b-3p, mmu-miR-1a-3p, mmu-miR-1b-5p, mmu-miR-200a-3p,
mmu-miR-200c-3p, mmu-miR-201-5p, mmu-miR-203-3p, mmu-miR-204-5p, mmu-miR-208a-5p, mmu-miR-20a-5p, mmu-miR-20b-5p, mmu-miR-211-5p, mmu-miR-212-3p, mmu-miR-212-5p, mmu-miR-2139, mmu-miR-219a-5p, mmu-miR-221-3p, mmu-miR-222-3p, mmu-miR-223-3p, mmu-miR-24-3p, mmu-miR-26a-5p, mmu-miR-27a-3p, mmu-miR-290a-5p, mmu-miR-292a-5p, mmu-miR-297a-5p, mmu-miR-297b-3p, mmu-miR-29a-3p, mmu-miR-29b-2-5p, mmu-miR-29b-3p,
mmu-miR-29c-3p, mmu-miR-301b-3p, mmu-miR-3064-5p, mmu-miR-3065-5p, mmu-miR-3072-3p, mmu-miR-3081-3p, mmu-miR-3085-3p, mmu-miR-3087-3p, mmu-miR-3089-5p, mmu-miR-3090-5p, mmu-miR-3095-5p, mmu-miR-3097-5p, mmu-miR-30e-5p, mmu-miR-31-5p, mmu-miR-3110-5p, mmu-miR-324-3p, mmu-miR-329-3p, mmu-miR-339-5p, mmu-miR-340-5p, mmu-miR-342-3p, mmu-miR-346-3p, mmu-miR-3470b, mmu-miR-3473a, mmu-miR-3475-3p, mmu-miR-34a-5p,
mmu-miR-34b-5p, mmu-miR-362-3p, mmu-miR-362-5p, mmu-miR-370-3p, mmu-miR-375-3p, mmu-miR-377-3p, mmu-miR-381-3p, mmu-miR-3964, mmu-miR-3971, mmu-miR-410-5p, mmu-miR-425-5p, mmu-miR-448-3p, mmu-miR-466a-3p, mmu-miR-466a-5p, mmu-miR-466b-3p, mmu-miR-466c-3p, mmu-miR-466d-3p, mmu-miR-466d-5p, mmu-miR-466e-3p, mmu-miR-466e-5p, mmu-miR-466f-3p, mmu-miR-466h-5p, mmu-miR-466i-3p, mmu-miR-466i-5p, mmu-miR-466j,
mmu-miR-466k, mmu-miR-466l-3p, mmu-miR-466l-5p, mmu-miR-466m-3p, mmu-miR-466m-5p, mmu-miR-466n-5p, mmu-miR-466o-3p, mmu-miR-466p-3p, mmu-miR-466p-5p, mmu-miR-466q, mmu-miR-467f, mmu-miR-467g, mmu-miR-494-3p, mmu-miR-495-3p, mmu-miR-499-5p, mmu-miR-5098, mmu-miR-5101, mmu-miR-511-3p, mmu-miR-5114, mmu-miR-5125, mmu-miR-5130, mmu-miR-5133, mmu-miR-532-3p, mmu-miR-539-3p, mmu-miR-539-5p,
mmu-miR-541-5p, mmu-miR-543-3p, mmu-miR-544-5p, mmu-miR-546, mmu-miR-590-3p, mmu-miR-615-5p, mmu-miR-6365, mmu-miR-666-3p, mmu-miR-669b-5p, mmu-miR-669c-3p, mmu-miR-669d-5p, mmu-miR-669i, mmu-miR-669j, mmu-miR-669m-5p, mmu-miR-670-5p, mmu-miR-677-5p, mmu-miR-686, mmu-miR-692, mmu-miR-706, mmu-miR-7073-3p, mmu-miR-709, mmu-miR-713, mmu-miR-743a-3p, mmu-miR-743b-3p, mmu-miR-744-5p,
mmu-miR-758-3p, mmu-miR-760-3p, mmu-miR-762, mmu-miR-7b-5p, mmu-miR-882, mmu-miR-9-5p, mmu-miR-93-5p, mmu-miR-98-5p, mmu-miR-99b-5p
